# hsa-miR-6796-5p

Organism: Homo sapiens
Source: DIANA-TarBase v9

Targets supported by HITS-CLIP (322):
AACS, ABCF2, ABCF2-H2BK1, ABI2, ABTB3, ACER3, ACTN4, AGO2, AKAP10, ANKRD33B, ANP32A, ANP32E, ANXA7, APBB1, APC, APOE, AQP1, ARHGAP26, ARNT2, ARPC2, ASTN1, ATF7, ATF7-NPFF, ATG2B, ATIC,
ATN1, ATP2B2, AXL, B4GALNT1, BACE1, BAZ1B, BHLHE40, BSN, BUB3, C4B, CADM2, CAND1, CCSER2, CD4, CD47, CDK5, CELSR2, CGNL1, CIAO1, CLASP1, CLSTN3, COL12A1, COL4A2, CPEB3, CPNE8,
CRTC2, CSNK1D, CSPG4, CSTPP1, CTSD, CYRIB, DCAF12L2, DCXR, DDRGK1, DDX46, DIP2C, DLGAP1, DMXL2, DNAJA1, DNM1L, DNM3, DPYSL5, DYNC1H1, DYNC1LI1, EBF1, EEF1AKMT2, EIF5, ELAVL3, ELL2, ELOVL1,
ENSG00000250424, ENSG00000258539, ENSG00000258830, ENSG00000273088, ENSG00000284431, ENSG00000284946, ENSG00000288674, EPAS1, EPG5, ERBB3, ETNPPL, FAM120C, FAM124B, FAM135B, FAM161A, FBXL16, FGFR2, FOXJ3, GABRA4, GCAT, GJA1, GJD2, GNAI2, GPBP1, GPI,
GPR155, GPR176, GRIA1, GRIA2, GRIK3, GRIN2A, GRIN2B, GSR, GSTK1, GTF2H1, HDAC9, HECTD4, HEG1, HERC1, HIPK1, HRH1, HRH3, HTR2A, HUWE1, ILF3, ILRUN, IMPDH1, ING2, INPP5D, INPP5K,
INTS1, INTS3, IPO9, IRF2BP2, IRS2, ITSN1, JAK1, KCNH7, KCNS2, KIAA0930, KIF1A, KLC2, KLF10, KLF9, KNDC1, KRTCAP2, KSR2, LAMB2, LETM1, LIPE, LPCAT4, LRP1, LRP6, LRRC47, LRRC7,
LY75, LY75-CD302, MADD, MAN2A1, MAP1A, MAP1S, MAP7D2, MAPK8IP2, MAPRE3, MAZ, MBD5, MEF2A, MID2, MKNK2, MLLT10, MMD, MOSPD2, MPDZ, MPPED1, MRPL9, MTUS1, MYH9, MYO10, MYO5A, NAB1,
NALF1, NBAS, NCKIPSD, NCOR2, NCS1, NEXMIF, NFX1, NIBAN2, NMI, NR2C2, NRARP, NTRK3, NUDT14, NUP214, NXPH1, OSBPL9, PAK1, PAK5, PALM2AKAP2, PAPOLA, PARN, PCBP2, PCDH17, PCM1, PDE8B,
PDS5A, PDS5B, PEAK1, PELI3, PGAP4, PGLS, PGPEP1, PI4KB, PIK3R1, PLEC, PLEKHM2, PNPLA2, PPIG, PPM1G, PPP2R1A, PPP2R2B, PPP2R5D, PRRC2C, PSEN2, PSMA7, PTK2B, PTPN23, PTPN4, PUF60, PUM2,
R3HDM2, RAB3B, RAB3GAP1, RAB6A, RABL6, RAD23B, RFK, RNF40, RORB, RPAIN, RPL10A, RPL36AL, RPN1, RPP30, RPRD1A, RPUSD1, SCAMP3, SCN3A, SCN3B, SDHC, SEC63, SEH1L, SERTM1, SETD6, SGSM3,
SH2B1, SH3BP5L, SHANK3, SHLD3, SLC11A2, SLC1A1, SLC20A2, SLC24A2, SLC2A6, SLC31A1, SLC38A10, SLC4A7, SLC9A6, SMIM13, SMOC1, SORBS3, SOX10, SOX9, SPG11, SPOCK3, SPOP, SPTAN1, SPTBN1, SPTBN2, SREK1,
SRRM1, SRRM2, STMN2, SYNE1, TANC2, TBR1, TDRD9, TGFB2, TGOLN2, TIMM10B, TLN2, TMX2, TNIK, TNPO1, TOMM70, TOX, TPBG, TRIM41, UBA2, UBAP2L, UBE3B, UBR2, UBXN6, UHRF2, UNC5A,
UNC79, UPF1, USP54, USP8, VPS13D, VPS25, VPS29, VPS33B, WFS1, WNK1, WRNIP1, XAB2, XPO7, YAP1, ZBTB18, ZDHHC14, ZEB2, ZER1, ZMIZ1, ZNF32, ZNF565, ZNF638
